4th branchial groove
Mus musculus, Alliance of Genome Resources curated wild-type expression

Identifier: EMAPA:16761
Parent terms: is a branchial groove; part of 4th branchial arch
Child terms with annotated genes: 4th branchial groove ectoderm (1)
Aspect: anatomical structure

Genes expressed here (2):
- Fgf8 (fibroblast growth factor 8): (TS17, RNA in situ) PMID:7768185
- Kit (Kit proto-oncogene receptor tyrosine kinase): (TS17, RNA in situ) PMID:7536655

Further genes annotated to more specific terms (1):
Hoxb3os
